positive regulation of striated muscle contraction
Homo sapiens, Harmonizome dataset GO Biological Process Annotations 2015

Any process that activates or increases the frequency, rate or extent of striated muscle contraction. (Gene Ontology, GO_0045989)

Link: http://amigo.geneontology.org/amigo/term/GO:0045989
Set type: biological process

Genes (9):
- ATP2A1 (ATPase sarcoplasmic/endoplasmic reticulum Ca2+ transporting 1)
- CCN2 (cellular communication network factor 2)
- UCN (urocortin)
- ATP1A1 (ATPase Na+/K+ transporting subunit alpha 1)
- GSTO1 (glutathione S-transferase omega 1)
- ADRA1A (adrenoceptor alpha 1A)
- RGS2 (regulator of G protein signaling 2)
- KCNQ1 (potassium voltage-gated channel subfamily Q member 1)
- NPPA (natriuretic peptide A)
